Organism: Sus scrofa
Source: Gene Ontology annotations
Aspect: biological process
Evidence codes: IBA biological aspect of ancestor; IEA electronic annotation; ISS sequence or structural similarity

Genes annotated directly (2):
- APOD (apolipoprotein D): involved in, ISS; IBA
- HYAL1 (hyaluronidase 1): involved in, IEA; ISS

Genes annotated directly: involved in, IEA (9):
CAT COA8 FOXP3 HIF1A HYAL2 PJVK PLK3 PTPRN RLIG1

Further genes annotated to more specific terms (54):
ABL1 HDAC6 GPR37 SOD3 TNFAIP3 SOD1 CYGB GPR37L1 SOD2 NPTXR PDCD10 ERCC6L2 ANKZF1 PDK2 TRPM2 SRC TRPA1 PRDX2 FXN LRRK2 CCS MB GPX1 AMBP NET1
MMP3 CYP1B1 OSER1 PEX12 MT3 FER ROMO1 ADPRS RIPK3 PRDX5 AQP1 TET1 MAP3K5 ADAM9 FABP1 ZNF580 NFE2L2 EDN1 ATM IL6 PPIF APOA4 RIPK1 RELA PPEF2
CRYGD MAPK13 PRKAA1 SETX

GO term: response to reactive oxygen species
Any process that results in a change in state or activity of a cell or an organism (in terms of movement, secretion, enzyme production, gene expression, etc.) as a result of a reactive oxygen species stimulus. Reactive oxygen species include singlet oxygen, superoxide, and oxygen free radicals.
Identifier: GO:0000302
Synonyms: response to active oxygen species; response to AOS; response to reactive oxidative species; response to reactive oxygen intermediate; response to ROI; response to ROS
Parent terms: is a response to oxidative stress; is a response to oxygen-containing compound
Child terms with annotated genes: response to oxygen radical (10); cellular response to reactive oxygen species (52); response to hydrogen peroxide (30)
